# carbohydrate biosynthetic process

Organism: Homo sapiens
Source: Harmonizome dataset GO Biological Process Annotations 2025
Set type: biological process
Association: gene-biological process associations from curated gene annotations
Measurement: association by literature curation

The chemical reactions and pathways resulting in the formation of carbohydrates, any of a group of organic compounds based of the general formula Cx(H2O)y. (Gene Ontology, GO_0016051)

Genes (29):
B3GALT1, B3GALT2, B3GALT4, B3GALT5, B4GALNT2, B4GALT1, DDX18, EXT1, EXT2, FUT1, FUT2, FUT3, FUT4, FUT5, FUT6, FUT7, FUT8, FUT9, HAS2, HAS3, MPDU1, ST3GAL2, ST3GAL3, ST3GAL4, ST3GAL6,
ST6GALNAC1, ST6GALNAC5, ST6GALNAC6, ST8SIA6

Link: http://amigo.geneontology.org/amigo/term/GO:0016051
